urophysis
Homo sapiens, Harmonizome dataset TISSUES Text-mining Tissue Protein Expression Evidence Scores

This is a neurosecretory organ found on the ventral aspect of the distal end of the spinal cord in fishes. These bodies are composed of unmyelinated axons terminating on a capillary wall. The function of the urophysis is unknown. (BRENDA Tissue and Enzyme Source Ontology, BTO_0001848)

Set type: tissue
Association: protein-tissue associations from automated text-mining of biomedical literature
Measurement: association by text-mining

Genes (18):
- UTS2 (urotensin 2)
- UTS2R (urotensin 2 receptor)
- UTS2B (urotensin 2B)
- CRHR2 (corticotropin releasing hormone receptor 2)
- CRH (corticotropin releasing hormone)
- UCN (urocortin)
- UCN3 (urocortin 3)
- UCN2 (urocortin 2)
- NPS (neuropeptide S)
- SST (somatostatin)
- STC1 (stanniocalcin 1)
- ARSH (arylsulfatase family member H)
- SLC18A3 (solute carrier family 18 member A3)
- NTS (neurotensin)
- POMC (proopiomelanocortin)
- CASR (calcium sensing receptor)
- EDN1 (endothelin 1)
- CORT (cortistatin)
